Relations of Homo sapiens SLC2A2 in curated interaction databases, through Pathway Commons

SLC2A2 interacts with APOB (IntAct/BioGRID) [PMID 28514442]; APP (BioGRID) [PMID 21832049]; CAPG (BioGRID) [PMID 33961781]; DVL2 (BioGRID) [PMID 34299191]; FAM20C (IntAct) [PMID 22582013]; HNRNPL (BIND) [PMID 15889141]; KPNA2 (BioGRID/HPRD) [PMID 11988093]; NPLOC4 (BioGRID) [PMID 33961781]; NUDT9 (BioGRID) [PMID 33961781]; PDX1 (HPRD) [PMID 8923459]; PRKACA (HPRD) [PMID 8626492]; ST3GAL2 (BioGRID) [PMID 33961781]; TRUB1 (IntAct/BioGRID) [PMID 28514442, 33961781]; UFD1 (BioGRID) [PMID 33961781].